Transcription factor: YY2 (YY2 transcription factor)
Species: Homo sapiens
Database: ChEA3, Enrichr query co-occurrence library
Content: the 300 genes that most often appear with the factor in gene lists submitted for enrichment analysis

Co-occurring genes (298):
EGR1, NCOA3, MBTPS2, BHLHE40, AURKB, LRIG1, PDPK1, PCDHB16, ETV5, PTP4A3, DPYSL2, HOOK2, RPS6KA3, MYC, XK, SGK1, LCOR, KLHL15, PRKCSH, SERPINB8, EMP1, POPDC1, QSER1, VCAN, DUSP12,
GDF15, VSIG2, ABCA1, CCND1, ASPM, FOS, HHAT, RAI1, SOX4, PXDN, TGFB2, RORA, PIR, CDKN1A, POLR1B, MELTF, KCNH4, CHD6, HOOK1, SCML2, KNL1, ARID5B, DDIT4, LMO7, LPP,
CENPF, TEAD1, ARHGAP42, TXNIP, ETV4, ZEB1, NFIB, TRAF3, EFNA2, BACH2, KLF4, ARL4C, MBNL3, GPM6B, TET2, NFIA, FOXM1, FANCA, CAMK2N1, SOX9, TOP2A, DDR2, ID3, ZFHX3, ETS2,
CREB3L2, FZD9, SRSF1, SATB1, KLF12, TAB3, TET1, FEM1C, POLR1G, ZFX, PRDM1, LEF1, SLC7A11, BRWD3, FADS1, ZBTB33, CELSR1, HBEGF, PRNP, VAV3, PKN1, DMD, REPS2, FANCB, PLAGL1,
E2F3, PLAG1, NT5E, CDKL5, E2F2, MEIS2, DLX1, THBS1, GADD45A, CCNE2, AKR1B1, ATRX, MARCKS, TMPO, RRM2, NR4A2, CCNA2, LPAR1, EFNB2, PBK, LGALSL, TFAP2C, MKI67, IER3, JUNB,
CENPE, CLOCK, CDC25A, FST, TFRC, DLX2, ECT2, CACNA2D1, SINHCAF, DLEC1, PIGA, ETV1, THRB, RUNX1, IGFBP5, DDAH1, CXCL10, IRS2, KIF4A, NELL2, ELOVL6, NPTX2, KLF6, DACH1, NPRL3,
TRIB1, SPRY4, PTGS2, ZC3HAV1L, DUSP4, MSN, BCOR, IGFBP3, RHOBTB3, CEMIP2, HELLS, CCN2, GNB4, FGFR1, SYNCRIP, GPC4, HDAC9, SNAI2, SMIM29, PBX1, ITGA6, PLCH1, CISD2, CADPS2, CCND2,
BHLHE41, NAV2, KLF2, SLC7A5, DGKE, NRXN3, PGF, SOAT2, TCF7L2, KDM5B, MRTFA, MEST, SHCBP1, POLA1, PDK3, RLIM, FAM199X, IL6ST, ALCAM, KLF9, GADD45B, TRIM59, PRSS23, LDLR, TSPAN7,
MID1, SPIN4, DDIT3, RREB1, SLURP1, DUSP5, BTG2, PLXNA2, COLEC11, CHML, PTGS1, CORO2A, TINAGL1, BRCA2, DUSP6, ITM2C, ATF3, ARHGAP11A, CHEK2, NLRP6, BCAT1, MORC4, MYCN, KLF10, FOXRED2,
IGF2BP2, ADAMTS1, TXLNG, ITGA4, ID1, SKIL, REST, TIMP1, NPTX1, HMMR, ATAD5, PLPPR3, LAMC2, ZFHX4, CDC7, SOX6, TCF12, MOSPD2, PHLDA1, PRR11, RBM24, SH3PXD2A, AHNAK, ELK3, MYBL1,
UHMK1, VIM, SPRED1, INSIG1, CXXC1, PPARG, IGF2BP3, FOSB, SESN3, MYB, LHFPL2, CDH6, ELF4, EPRS1, MBNL1, FOSL2, SBNO1, FOXP1, IFITM1, CBFB, MT2A, HUWE1, PITRM1, SOCS2, ID2,
SKP2, ABCB1, NANOS1, NCKAP5, PTP4A1, NPPC, INSL6, CHAC1, KCNMB3, HEY1, DDIT4L, PLPP3, PTPN13, PODXL, SYTL2, ADM, NETO2, EIF1, ZDHHC20, GATD3, UHRF1, RFX3, PMEPA1
